Organism: Saccharomyces cerevisiae
Source: YeastEnrichr library PPI Hubs BioGRID 2018
Set type: interaction partners of the named gene

Genes (56):
ADA2, ADE17, BFR1, CDC31, CMR1, DDR48, GIS2, HSM3, INO80, MLP2, NAB2, NAS6, NPT1, PAN2, PHO85, POL4, PRE1, PRP9, RAD23, RPN1, RPN10, RPN11, RPN12, RPN13, RPN2,
RPN3, RPN4, RPN5, RPN6, RPN7, RPN8, RPN9, RPT1, RPT2, RPT3, RPT4, RPT5, RPT6, RVB1, SAC3, SEC18, SLF1, SLM2, SQT1, SRO9, SUS1, TCB2, THP1, THP3, TOD6,
TOM1, TRS85, UBP3, UBP6, UBP8, YJR084W

Set: SEM1
